Cell type: Astro_63, allen brain
Species: Homo sapiens
Database: Human Reference Atlas ASCT+B tables
Located in: brain
Organ: allen brain
References: Siletti, Kimberly et al. 2022. "Transcriptomic diversity of cell types across the adult human brain." bioRxiv. https://doi.org/10.1101/2022.10.12.511898; https://doi.org/10.1101/2022.10.12.511898

Gene markers (2):
CRYAB, GFAP
